sterigmatocystin catabolic process
Aspergillus nidulans FGSC A4, Gene Ontology annotations

The chemical reactions and pathways resulting in the breakdown of sterigmatocystin, a carcinogenic mycotoxin produced in high yields by strains of the common molds.

Identifier: GO:0045574
Synonyms: sterigmatocystin breakdown; sterigmatocystin catabolism; sterigmatocystin degradation
Parent terms: is a toxin catabolic process; is a sterigmatocystin metabolic process
Aspect: biological process
Evidence codes: IMP mutant phenotype

Genes annotated directly (1):
- flbA (developmental regulator FlbA): acts upstream of or within, IMP PMID:9339347
